Organism: Homo sapiens
Source: Harmonizome dataset GeneRIF Biological Term Annotations
Set type: biological term
Association: gene-biological term associations from literature-supported statements describing functions of genes
Measurement: association by literature curation

Genes (20):
CDH1 CDKN1B CDKN1C CDKN2A CDKN2B CDKN2B-AS1 CDKN2C CEBPA ERVW-1 ESR1 GNL3 KAT2B KLF5 MEN1 MGMT RB1 SMAD2 TCF15 TGFB1 USP22

Set: p15
